VIPoma
Homo sapiens, Enrichr library Rare Diseases AutoRIF ARCHS4 Predictions

Set type: genes associated with a disease
Resource: https://amp.pharm.mssm.edu/geneshot/

Genes (200):
ABCC1, ABR, ACIN1, ACLY, ADAR, ANAPC2, ANKRD52, AP3D1, ARF3, ARHGEF11, ARHGEF2, ARL8A, ATP13A3, ATP6V1B2, ATXN1L, ATXN7L3, B4GALT5, BLTP2, CARM1, CCAR2, CCDC71, CD14, CDC42BPB, CDC50A, CHERP,
CHMP4B, CLCN7, CLTC, CMTR1, CNOT1, CPSF7, CTSZ, DCAF15, DDX17, DDX42, DENND5A, DHX37, DHX38, DIDO1, DYNC1H1, ECPAS, EEF2, EFR3A, EIF3B, EIF4G1, ELL, EMILIN2, EPB41L3, ETF1, FAM168B,
FBXL19, FLII, FLNA, FUBP3, GANAB, GATAD2A, GCN1, GLS, GLYR1, GNB1, GPR84, GRAMD1A, GRINA, GTF3C1, HCFC1, HDLBP, HIRA, HMGXB3, HNRNPL, HNRNPU, HNRNPUL1, HTT, HUWE1, ICE1, IGF2R,
ILF3, ILRUN, INCENP, INTS1, IPO7, ISY1-RAB43, KDM3B, KDM5C, KHSRP, KLF16, LAMP1, LARP1, LMNB1, LMTK2, MADD, MAFB, MAFG, MAN2B1, MAP2K1, MCM3AP, MDN1, MGAT1, MYH9, MYO5A, MYO9B,
NACC1, NEURL4, NFKB2, NOP9, NSD1, NUCB1, NUP153, NUP205, OGFR, OSBP, PACSIN2, PBX2, PCNX3, PFKFB3, PHRF1, PI4KA, PICALM, PLEKHM2, PLEKHO2, PNPLA6, POLR2A, PPP1R9B, PPP3R1, PPP6R1, PRKDC,
PRPF8, PRRC2A, PRRC2B, PTPN11, PTPN23, RAB35, RAD23B, RAP1GAP2, RAPGEF1, RCC2, REXO1, RNF169, RNF19B, RPTOR, SAFB, SBF1, SBNO2, SCAF1, SEC16A, SENP3, SEPTIN9, SF1, SH3BP5L, SIRPA, SKI,
SLC15A3, SLC4A2, SLC6A6, SLC7A8, SMCR8, SMG5, SP1, SPHK1, SPTAN1, SRCAP, SREBF2, STRN4, SUPT5H, SUPT6H, TAF15, TAOK2, TATDN2, TBC1D2B, TBC1D9B, TCF20, TFE3, TLN1, TNIP1, TNKS2, TOM1,
TRAPPC10, TRIM28, TRIP12, TRRAP, U2AF2, UBP1, UBQLN1, UBR4, UBTF, UPF1, USF2, USP12, USP19, USP24, VAC14, WDR26, WDR81, WNK1, XAB2, YWHAG, ZC3H7B, ZDHHC5, ZFP91, ZNF592, ZNF710
